Organism: Mus musculus
Source: Alliance of Genome Resources curated wild-type expression (part 10 of 11)
Aspect: anatomical structure
Further genes annotated only to more specific terms: 830

Genes expressed here, continued:
- Nkx1-2: (TS19, RNA in situ) PMID:7669696; (TS20, RNA in situ) PMID:30201686; 3 more
- Nup88: (TS27, RNA in situ) PMID:16033648
- Atp1a2: (TS28, RNA in situ) PMID:16602821; (TS19, RNA in situ) PMID:16602821; 2 more
- Ndufa12: (TS22, RNA in situ) PMID:14681479
- Aire: (TS22, RNA in situ) PMID:12466854
- Hepacam (hepatocyte cell adhesion molecule): (TS22, RNA in situ) PMID:14681479
- Fgf12: (TS22, RNA in situ) PMID:14681479; (TS28, RNA in situ) PMID:8790420
- Mfap2: (TS23, RNA in situ) PMID:16602821; (TS19, RNA in situ) PMID:16602821; 1 more
- Arnt2: (TS21, RNA in situ) PMID:15618518; (TS21, RNA in situ) PMID:12502753; 2 more
- Magee1: (TS17, RT-PCR); (TS26, RT-PCR); 1 more
- Lef1: (TS28, knock-in reporter) PMID:24194600; (TS22, RNA in situ) PMID:7958926; 11 more
- Polr2l (polymerase (RNA) II (DNA directed) polypeptide L): (TS22, RNA in situ) PMID:14681479
- Pank1: (TS22, RNA in situ) PMID:14681479
- Rflna: (TS20, RNA in situ) PMID:15661651
- Pde11a (phosphodiesterase 11A): (TS22, RNA in situ) PMID:14681479
- Prom2: (TS28, knock-in reporter) PMID:24194600
- Opn1sw: (TS28, RT-PCR)
- Polr1d (polymerase (RNA) I polypeptide D): (TS22, RNA in situ) PMID:14681479
- Dlx2 (distal-less homeobox 2): (TS22, RNA in situ) PMID:14681479
- Hacd4: (TS19, RNA in situ) PMID:16602821; (TS28, RNA in situ) PMID:16602821; 1 more
- Cdkn2d (cyclin dependent kinase inhibitor 2D): (TS23, RNA in situ) PMID:16602821; (TS28, RNA in situ) PMID:16602821; 1 more
- Flt3: (TS23, RNA in situ) PMID:16602821; (TS28, RNA in situ) PMID:16602821
- Socs1: (TS28, knock-in reporter) PMID:24194600
- Arf6: (TS19, RNA in situ) PMID:16602821; (TS23, RNA in situ) PMID:16602821; 1 more
- Phtf1: (TS28, knock-in reporter) PMID:24194600
- Nos2: (TS28, RT-PCR)
- Pemt: (TS23, RNA in situ) PMID:16602821; (TS28, RNA in situ) PMID:16602821; 1 more
- Dzank1 (double zinc ribbon and ankyrin repeat domains 1): (TS28, knock-in reporter) PMID:24194600
- Psap: (TS22, RNA in situ) PMID:14681479; (TS28, RT-PCR) PMID:15469878; 1 more
- Amer3: (TS19, RNA in situ) PMID:20503382; (TS17, RNA in situ) PMID:20503382; 1 more
- Xlr3b: (TS27, RT-PCR) PMID:15908953; (TS28, RT-PCR) PMID:15908953; 1 more
- Fev: (TS22, RNA in situ) PMID:14681479
- Grm8: (TS19, RNA in situ) PMID:16602821; (TS28, RT-PCR); 3 more
- Cacna2d2: (TS23, RNA in situ) PMID:16602821; (TS21, RNA in situ) PMID:15331424; 2 more
- Ror1: (TS17, RNA in situ) PMID:11429290
- Pprc1: (TS27, RNA in situ) PMID:16033648
- Plcd4: (TS22, RNA in situ) PMID:14681479
- Siae: (TS22, RNA in situ) PMID:14681479
- Tomm70a: (TS22, RNA in situ) PMID:14681479
- Cnr1 (cannabinoid receptor 1): (TS22, RNA in situ) PMID:14681479; (TS28, knock-in reporter) PMID:24194600; 4 more
- En2: (TS17, RNA in situ) PMID:10640701; (TS17, RNA in situ) PMID:1360404; 29 more
- Nsmf (NMDA receptor synaptonuclear signaling and neuronal migration factor): (TS28, RNA in situ) PMID:16602821; (TS19, RNA in situ) PMID:16602821; 1 more
- Cdc14a: (TS22, RNA in situ) PMID:14681479; (TS28, knock-in reporter) PMID:24194600
- Pik3r5: (TS28, RNA in situ) PMID:15226823
- Me3: (TS22, RNA in situ) PMID:14681479
- Fads1: (TS28, knock-in reporter) PMID:24194600; (TS22, RNA in situ) PMID:14681479
- Ca8: (TS28, immunohistochemistry) PMID:12531530; (TS28, RNA in situ) PMID:16602821; 1 more
- Dck: (TS22, RNA in situ) PMID:14681479
- Ccnt1: (TS23, RNA in situ) PMID:16602821; (TS28, RNA in situ) PMID:16602821; 1 more
- Ube4b: (TS22, RNA in situ) PMID:14681479
- Asf1b: (TS21, RNA in situ) PMID:15618518
- Erdr1x: (TS19, RNA in situ) PMID:16602821; (TS23, RNA in situ) PMID:16602821; 1 more
- Fmod: (TS19, RNA in situ) PMID:16602821; (TS28, RNA in situ) PMID:16602821; 1 more
- Nkain4: (TS22, RNA in situ) PMID:14681479; (TS28, RNA in situ) PMID:16602821; 2 more
- Pccb: (TS28, knock-in reporter) PMID:24194600
- Mir452: (TS23, RNA in situ) PMID:21267068
- Hrk: (TS27, RNA in situ) PMID:17535852; (TS26, RNA in situ) PMID:9555074
- Marf1 (meiosis regulator and mRNA stability 1): (TS27, RNA in situ) PMID:16033648
- Naa25: (TS22, immunohistochemistry) PMID:22101279; (TS19, immunohistochemistry) PMID:22101279; 1 more
- Hinfp: (TS21, RNA in situ) PMID:15618518
- Pycr1: (TS22, RNA in situ) PMID:14681479
- Gsk3b: (TS19, RNA in situ) PMID:16602821; (TS28, western) PMID:12065620; 3 more
- Myo3b (myosin IIIB): (TS28, knock-in reporter) PMID:24194600
- Rn7sk: (TS27, RNA in situ) PMID:16033648
- Bicral: (TS22, RNA in situ) PMID:14681479
- Septin5: (TS22, RNA in situ) PMID:14681479; (TS23, RNA in situ) PMID:10940632; 2 more
- Nfs1: (TS19, RNA in situ) PMID:16602821; (TS28, RNA in situ) PMID:16602821; 2 more
- Stk16: (TS28, knock-in reporter) PMID:24194600
- Ubash3a: (TS22, RNA in situ) PMID:12466854
- Dyrk1a: (TS19, RNA in situ) PMID:16602821; (TS22, RNA in situ) PMID:12466854; 3 more
- Gabra6: (TS19, RNA in situ) PMID:16602821; (TS23, RNA in situ) PMID:16602821; 1 more
- Myh14: (TS20, RT-PCR) PMID:19240025
- Tor1a: (TS27, western) PMID:16458269; (TS25, western) PMID:16458269; 3 more
- Cib2: (TS21, RNA in situ) PMID:18611855
- Psen2 (presenilin 2): (TS19, RNA in situ) PMID:16602821; (TS23, RNA in situ) PMID:16602821; 1 more
- Rcor1: (TS20, immunohistochemistry) PMID:24496614
- Rps6ka2: (TS22, RNA in situ) PMID:14681479
- Arhgef7: (TS19, RNA in situ) PMID:16602821; (TS23, RNA in situ) PMID:16602821; 1 more
- Osgin1: (TS23, RNA in situ) PMID:21267068
- Ifnar1: (TS19, RNA in situ) PMID:16602821; (TS22, RNA in situ) PMID:12466854; 3 more
- Fgf10: (TS22, RNA in situ) PMID:14681479
- Cep97 (centrosomal protein 97): (TS28, knock-in reporter) PMID:24194600
- Chrnb4: (TS23, RNA in situ) PMID:16602821; (TS28, RNA in situ) PMID:16602821; 2 more
- Eda: (TS20, RNA in situ) PMID:12972005
- Gaa: (TS28, RNA in situ) PMID:16602821; (TS28, RNA in situ) PMID:10233847; 3 more
- Sf3b4: (TS27, RNA in situ) PMID:16033648
- Lrrc3: (TS22, RNA in situ) PMID:14681479
- Ddr2: (TS28, RNA in situ) PMID:16602821; (TS19, RNA in situ) PMID:16602821; 1 more
- D16Ertd472e: (TS22, RNA in situ) PMID:14681479
- Lrfn3: (TS17, RNA in situ) PMID:18848646; (TS28, knock-in reporter) PMID:24194600
- Spry1 (sprouty RTK signaling antagonist 1): (TS20, RNA in situ) PMID:17150206; (TS22, RNA in situ) PMID:11731251; 2 more
- Polr1e: (TS22, RNA in situ) PMID:14681479
- Slc16a3: (TS19, RNA in situ) PMID:16602821; (TS23, RNA in situ) PMID:16602821; 1 more
- Pofut2: (TS22, RNA in situ) PMID:14681479; (TS22, RNA in situ) PMID:12466854
- Gjd2: (TS17, RNA in situ) PMID:11117498
- Emx2: (TS23, RNA in situ) PMID:16602821; (TS21, RNA in situ) PMID:15618518; 7 more
- Chgb: (TS23, RNA in situ) PMID:16602821; (TS19, RNA in situ) PMID:16602821; 2 more
- Chic1: (TS28, RNA in situ) PMID:16602821; (TS19, RNA in situ) PMID:16602821; 1 more
- Xlr4c: (TS22, RT-PCR) PMID:15908953; (TS28, RT-PCR) PMID:15908953; 1 more
- Slc35f1: (TS23, RNA in situ) PMID:21267068
- D130043K22Rik: (TS21, RNA in situ) PMID:16600991; (TS23, RNA in situ) PMID:16600991
- Prdx3: (TS28, RT-PCR); (TS22, RNA in situ) PMID:14681479
- Anapc15: (TS28, knock-in reporter) PMID:24194600
- Gbgt1: (TS22, RNA in situ) PMID:14681479
- Foxa1: (TS19, immunohistochemistry) PMID:21093585; (TS22, RNA in situ) PMID:14681479; 13 more
- Wnt8b (WNT family member 8B): (TS22, RNA in situ) PMID:14681479; (TS22, RNA in situ) PMID:34884468; 1 more
- Mir344b: (TS19, RNA in situ) PMID:27034842; (TS23, RNA in situ) PMID:27034842; 1 more
- Chd4: (TS21, RNA in situ) PMID:15618518
- Cdipt: (TS22, RNA in situ) PMID:14681479
- Ldb3 (LIM domain binding 3): (TS22, RNA in situ) PMID:14681479
- Prmt3: (TS28, RNA in situ) PMID:16602821; (TS23, RNA in situ) PMID:16602821; 2 more
- Hsd11b2: (TS22, RNA in situ) PMID:14681479
- Sdc4: (TS17, immunohistochemistry) PMID:12761845
- Nme6: (TS28, knock-in reporter) PMID:24194600; (TS22, RNA in situ) PMID:14681479
- Tymp: (TS19, RNA in situ) PMID:16602821; (TS23, RNA in situ) PMID:16602821; 1 more
- Fut9 (fucosyltransferase 9): (TS27, RT-PCR) PMID:12626397; (TS25, RT-PCR) PMID:12626397; 1 more
- Med14: (TS22, RNA in situ) PMID:14681479
- Dpyd: (TS22, RNA in situ) PMID:14681479; (TS23, RNA in situ) PMID:21267068
- Pla2g2c: (TS28, RT-PCR)
- Zfp553: (TS21, RNA in situ) PMID:15618518
- Grsf1: (TS27, RNA in situ) PMID:16033648
- Kpna1: (TS28, RT-PCR)
- Il12rb2: (TS28, knock-in reporter) PMID:24194600
- Bsg: (TS21, RNA in situ) PMID:9639355; (TS23, RNA in situ) PMID:9639355; 1 more
- Galk1: (TS22, RNA in situ) PMID:14681479
- Cbr3: (TS22, RNA in situ) PMID:12466854
- Timm22: (TS28, knock-in reporter) PMID:24194600
- Sgsm1: (TS28, RT-PCR) PMID:18784308; (TS28, immunohistochemistry) PMID:18784308; 1 more
- Ackr2: (TS28, RNA in situ) PMID:16602821; (TS19, RNA in situ) PMID:16602821; 1 more
- Aldh6a1: (TS22, RNA in situ) PMID:14681479; (TS28, RNA in situ) PMID:16602821; 2 more
- Kcnh5 (potassium voltage-gated channel, subfamily H (eag-related), member 5): (TS19, RNA in situ) PMID:16602821; (TS28, RNA in situ) PMID:16602821; 1 more
- Axl: (TS28, RNA in situ) PMID:16602821; (TS19, RNA in situ) PMID:16602821; 1 more
- Pde4dip (phosphodiesterase 4D interacting protein (myomegalin)): (TS22, RNA in situ) PMID:14681479
- Gcnt1: (TS22, RNA in situ) PMID:14681479
- Sos1: (TS19, RNA in situ) PMID:16602821; (TS28, RNA in situ) PMID:16602821; 1 more
- Spag9: (TS28, RNA in situ) PMID:16602821; (TS19, RNA in situ) PMID:16602821; 1 more
- Lrig2: (TS28, RNA in situ) PMID:16602821; (TS22, RNA in situ) PMID:26651291; 3 more
- Kif21b: (TS23, RNA in situ) PMID:21267068
- Ddost: (TS22, RNA in situ) PMID:14681479
- Gpr88: (TS22, RNA in situ) PMID:14681479
- Dusp1: (TS22, RNA in situ) PMID:14681479; (TS28, RNA in situ) PMID:16602821; 2 more
- Krt18: (TS23, RNA in situ) PMID:16602821; (TS19, RNA in situ) PMID:16602821; 1 more
- Sspo (SCO-spondin): (TS27, immunohistochemistry) PMID:12909363; (TS23, immunohistochemistry) PMID:12909363; 6 more
- Dspp: (TS28, knock-in reporter) PMID:24194600
- Septin3: (TS17, RNA in situ) PMID:10446280; (TS19, RNA in situ) PMID:16602821; 3 more
- Rfx1: (TS27, RNA in situ) PMID:15618518; (TS21, RNA in situ) PMID:15618518
- Rmst: (TS22, RNA in situ) PMID:20062813; (TS22, RNA in situ) PMID:39117691; 8 more
- Acvr2a: (TS23, RNA in situ) PMID:16602821
- Gemin2: (TS23, RNA in situ) PMID:16602821; (TS28, RNA in situ) PMID:16602821; 1 more
- Cygb: (TS28, knock-in reporter) PMID:24194600
- Dmd: (TS27, RNA in situ) PMID:7987307
- Clasp2: (TS23, RNA in situ) PMID:21267068
- Sipa1l1: (TS28, knock-in reporter) PMID:24194600
- Whamm: (TS28, knock-in reporter) PMID:24194600
- Sars2: (TS22, RNA in situ) PMID:14681479
- Gal (galanin and GMAP prepropeptide): (TS28, RT-PCR); (TS28, RNA in situ) PMID:16602821; 2 more
- Ehf: (TS23, RNA in situ) PMID:16602821; (TS28, RNA in situ) PMID:16602821; 1 more
- Thbs3: (TS18, RNA in situ) PMID:15618518; (TS17, RNA in situ) PMID:15618518
- Vip: (TS22, RNA in situ) PMID:14681479; (TS28, RT-PCR)
- Htr2a (5-hydroxytryptamine (serotonin) receptor 2A): (TS28, RNA in situ) PMID:16602821; (TS23, RNA in situ) PMID:16602821; 1 more
- Adsl: (TS28, RNA in situ) PMID:16602821; (TS19, RNA in situ) PMID:16602821; 2 more
- Pml (promyelocytic leukemia): (TS28, RT-PCR)
- Gm16434: (TS23, RNA in situ) PMID:21267068
- Trpm2: (TS22, RNA in situ) PMID:12466854; (TS22, RNA in situ) PMID:14681479
- Gpi1: (TS22, RNA in situ) PMID:17626619; (TS22, RNA in situ) PMID:14681479
- Steap3: (TS28, knock-in reporter) PMID:24194600
- Htr7: (TS28, RT-PCR); (TS28, knock-in reporter) PMID:24194600
- Plxna3: (TS23, RNA in situ) PMID:16602821; (TS19, RNA in situ) PMID:16602821; 3 more
- Becn1: (TS23, RNA in situ) PMID:16602821; (TS28, RNA in situ) PMID:16602821
- Phc3: (TS28, knock-in reporter) PMID:24194600; (TS26, RNA in situ) PMID:16786585
- Fasn: (TS22, RNA in situ) PMID:14681479
- Dlst: (TS22, RNA in situ) PMID:14681479; (TS22, RNA in situ) PMID:17626619
- Pla2g2d: (TS28, knock-in reporter) PMID:24194600
- Ddc: (TS21, RNA in situ) PMID:12915123; (TS21, RNA in situ) PMID:17592014; 3 more
- Csnk1g1: (TS23, RNA in situ) PMID:16602821; (TS28, RNA in situ) PMID:16602821; 1 more
- Actc1 (actin, alpha, cardiac muscle 1): (TS19, RNA in situ) PMID:16602821; (TS23, RNA in situ) PMID:16602821; 2 more
- Cacng1: (TS23, RNA in situ) PMID:16602821; (TS28, RNA in situ) PMID:16602821
- Set: (TS21, RNA in situ) PMID:10847589; (TS19, RNA in situ) PMID:10847589
- Papss1 (3'-phosphoadenosine 5'-phosphosulfate synthase 1): (TS22, RNA in situ) PMID:14681479
- Rims2: (TS22, RT-PCR) PMID:39117691; (TS24, RT-PCR) PMID:39117691; 1 more
- Jph4 (junctophilin 4): (TS28, RNA in situ) PMID:16602821; (TS19, RNA in situ) PMID:16602821; 2 more
- Zyx: (TS21, RNA in situ) PMID:15618518
- Cbx3: (TS19, RNA in situ) PMID:20059953; (TS17, RNA in situ) PMID:20059953
- Acadvl: (TS22, RNA in situ) PMID:14681479
- Slc45a4: (TS28, RNA in situ) PMID:16602821; (TS19, RNA in situ) PMID:16602821; 1 more
- Fzd3: (TS20, RNA in situ) PMID:17582687; (TS17, RNA in situ) PMID:35831952; 4 more
- Lhx1 (LIM homeobox protein 1): (TS28, RNA in situ) PMID:16602821; (TS20, RNA in situ) PMID:9022063; 17 more
- Dhx57: (TS23, RNA in situ) PMID:16602821; (TS28, RNA in situ) PMID:16602821; 1 more
- Atp6v1e1: (TS22, RNA in situ) PMID:14681479
- Akap11 (A kinase anchor protein 11): (TS23, RNA in situ) PMID:21267068; (TS28, knock-in reporter) PMID:24194600
- Zbtb18: (TS28, RNA in situ) PMID:16602821; (TS21, RNA in situ) PMID:15618518; 4 more
- Mageb4: (TS26, RT-PCR)
- Prkaca: (TS28, RT-PCR); (TS22, RNA in situ) PMID:14681479
- Atoh1: (TS21, RNA in situ) PMID:15618518; (TS24, knock-in reporter) PMID:16202707; 4 more
- Fam89b: (TS24, RNA in situ) PMID:10512749
- Cpt1a: (TS22, RNA in situ) PMID:14681479
- Zfpm2: (TS19, RNA in situ) PMID:9927674; (TS19, RNA in situ) PMID:9927675; 4 more
- Astn1: (TS23, RNA in situ) PMID:16602821; (TS19, RNA in situ) PMID:16602821; 1 more
- Sh3bgr (SH3-binding domain glutamic acid-rich protein): (TS22, RNA in situ) PMID:14681479
- Baz2a: (TS21, RNA in situ) PMID:15618518; (TS17, RNA in situ) PMID:15618518; 4 more
- Edf1: (TS28, RNA in situ) PMID:16602821; (TS23, RNA in situ) PMID:16602821; 1 more
- Ess2: (TS28, RNA in situ) PMID:16602821; (TS28, RT-PCR) PMID:14614146; 2 more
- Cox7a2l: (TS22, RNA in situ) PMID:14681479
- Six3: (TS23, RNA in situ) PMID:16602821; (TS27, RNA in situ) PMID:15618518; 14 more
- Abcb7: (TS23, RNA in situ) PMID:16602821; (TS19, RNA in situ) PMID:16602821; 1 more
- St18: (TS17, RNA in situ) PMID:20059953; (TS20, RNA in situ) PMID:24214099; 1 more
- Slc45a2: (TS17, RNA in situ) PMID:12128226
- Ranbp2: (TS28, knock-in reporter) PMID:24194600
- Hoxc5: (TS19, RNA in situ) PMID:16602821; (TS23, RNA in situ) PMID:16602821; 1 more
- Sbf2: (TS21, RNA in situ) PMID:16750429
- Mesp1: (TS27, RNA in situ) PMID:15618518
- Nckap5l: (TS28, RNA in situ) PMID:16602821; (TS23, RNA in situ) PMID:16602821; 1 more
- Sf3a1: (TS27, RNA in situ) PMID:16033648
- Dusp11: (TS19, RNA in situ) PMID:16602821; (TS28, RNA in situ) PMID:16602821; 1 more
- Crb3: (TS19, RNA in situ) PMID:16602821; (TS28, RNA in situ) PMID:16602821; 1 more
- Pcyt1a: (TS28, RNA in situ) PMID:16602821; (TS19, RNA in situ) PMID:16602821; 2 more
- Pfdn6 (prefoldin subunit 6): (TS28, knock-in reporter) PMID:24194600
- Tnk2: (TS28, RNA in situ) PMID:16602821; (TS23, RNA in situ) PMID:16602821; 4 more
- Tst: (TS28, knock-in reporter) PMID:24194600; (TS22, RNA in situ) PMID:14681479
- Gpr6 (G protein-coupled receptor 6): (TS28, RNA in situ) PMID:16602821; (TS19, RNA in situ) PMID:16602821; 1 more
- Hoxd4: (TS21, RNA in situ) PMID:15618518
- Acvrl1: (TS19, RNA in situ) PMID:16602821; (TS28, RNA in situ) PMID:16602821; 1 more
- Lum: (TS28, knock-in reporter) PMID:24194600
- Snhg8: (TS22, RNA in situ) PMID:14681479
- Hsd3b1: (TS22, RNA in situ) PMID:14681479
- Grhpr: (TS22, RNA in situ) PMID:14681479
- Oprd1: (TS28, RT-PCR)
- Srsf4 (serine and arginine-rich splicing factor 4): (TS27, RNA in situ) PMID:16033648
- Nphp1: (TS28, knock-in reporter) PMID:24194600
- Gabrg1: (TS19, RNA in situ) PMID:16602821; (TS23, RNA in situ) PMID:16602821; 1 more
- Nhlh1: (TS21, RNA in situ) PMID:15618518
- Nkx6-2: (TS22, RNA in situ) PMID:11390667; (TS17, RNA in situ) PMID:20549744; 5 more
- Sall1: (TS17, RNA in situ) PMID:11404093; (TS21, RNA in situ) PMID:11231076
- Syt1: (TS22, RNA in situ) PMID:14681479; (TS23, RNA in situ) PMID:21267068
- Mgat4b: (TS22, RNA in situ) PMID:14681479
- Tle4: (TS20, immunohistochemistry) PMID:9572356; (TS24, RNA in situ) PMID:8892234
- Slc6a3: (TS28, RT-PCR) PMID:17408864; (TS23, RNA in situ) PMID:21267068; 6 more
- Slc39a1: (TS22, RNA in situ) PMID:14681479
- Pimreg: (TS20, RNA in situ) PMID:19383357; (TS17, RNA in situ) PMID:19383357
- Corin: (TS17, RNA in situ) PMID:21689430; (TS20, RNA in situ) PMID:21689430
- Cdh6: (TS28, RNA in situ) PMID:16602821; (TS22, RNA in situ) PMID:14681479; 2 more
- Nae1: (TS28, RNA in situ) PMID:16602821; (TS19, RNA in situ) PMID:16602821; 1 more
- Dusp7 (dual specificity phosphatase 7): (TS22, RNA in situ) PMID:14681479
- Rexo4: (TS28, knock-in reporter) PMID:24194600
- Klf9: (TS28, knock-in reporter) PMID:24194600
- Tmt1b: (TS28, knock-in reporter) PMID:24194600
- Ccer1: (TS23, RNA in situ) PMID:21267068
- Acap1: (TS28, knock-in reporter) PMID:24194600
- Chrm4: (TS28, knock-in reporter) PMID:24194600; (TS19, RNA in situ) PMID:16602821; 3 more
- Brpf1 (bromodomain and PHD finger containing, 1): (TS21, knock-in reporter) PMID:24646517; (TS19, knock-in reporter) PMID:24646517; 2 more
- Psat1 (phosphoserine aminotransferase 1): (TS22, RNA in situ) PMID:14681479
- Col4a1: (TS28, RT-PCR); (TS22, RNA in situ) PMID:14681479
- Thoc2l (THO complex subunit 2-like): (TS28, RNA in situ) PMID:16602821; (TS23, RNA in situ) PMID:16602821; 1 more
- Heg1: (TS28, knock-in reporter) PMID:24194600
- Syt11: (TS22, RNA in situ) PMID:14681479
- Pde7b: (TS23, RNA in situ) PMID:16602821; (TS19, RNA in situ) PMID:16602821; 1 more
- Hibadh (3-hydroxyisobutyrate dehydrogenase): (TS19, RNA in situ) PMID:16602821; (TS28, RNA in situ) PMID:16602821
- Suv39h2: (TS22, RNA in situ) PMID:14681479
- Nyap1: (TS23, RNA in situ) PMID:21267068
- Hmox1: (TS26, immunohistochemistry) PMID:37480265
- Smarca1: (TS23, RNA in situ) PMID:16602821; (TS19, RNA in situ) PMID:16602821; 1 more
- Mars2: (TS28, knock-in reporter) PMID:24194600
- Srsf6: (TS27, RNA in situ) PMID:16033648
- Slc13a2: (TS23, RNA in situ) PMID:21267068; (TS22, RNA in situ) PMID:14681479
- Por: (TS22, RNA in situ) PMID:14681479
- Pi4ka: (TS22, RNA in situ) PMID:14681479; (TS28, knock-in reporter) PMID:24194600
- Nr1h2 (nuclear receptor subfamily 1, group H, member 2): (TS21, RNA in situ) PMID:15618518
- Polr1c: (TS22, RNA in situ) PMID:14681479
- Ankfy1: (TS27, RNA in situ) PMID:15618518; (TS21, RNA in situ) PMID:15618518; 2 more
- Cyp2j9: (TS22, RNA in situ) PMID:14681479
- Odc1: (TS28, RNA in situ) PMID:16602821; (TS19, RNA in situ) PMID:16602821; 3 more
- Dnah5: (TS28, knock-in reporter) PMID:24194600
- Umad1: (TS23, RNA in situ) PMID:16602821; (TS28, RNA in situ) PMID:16602821; 1 more
- Sall4: (TS23, RNA in situ) PMID:16602821; (TS19, RNA in situ) PMID:16602821; 4 more
- Pank3: (TS22, RNA in situ) PMID:14681479
- Nme2: (TS23, RNA in situ) PMID:16082520; (TS21, RNA in situ) PMID:16082520; 2 more
- Trappc2: (TS28, knock-in reporter) PMID:24194600
- Kif5b (kinesin family member 5B): (TS22, RNA in situ) PMID:14681479
- Aqp4: (TS23, RNA in situ) PMID:21267068; (TS28, RT-PCR)
- Slc9a6: (TS23, RNA in situ) PMID:21267068
- Acad8: (TS22, RNA in situ) PMID:14681479
- Qdpr: (TS22, RNA in situ) PMID:14681479
- Ggt7: (TS23, RNA in situ) PMID:21267068; (TS22, RNA in situ) PMID:14681479
- Rnps1: (TS27, RNA in situ) PMID:16033648
- Otp: (TS27, RNA in situ) PMID:15618518; (TS21, RNA in situ) PMID:15618518; 1 more
- Unc5d (unc-5 netrin receptor D): (TS24, RNA in situ) PMID:23457482
- Creb3: (TS27, RNA in situ) PMID:15618518
- Htr1a: (TS28, knock-in reporter) PMID:24194600; (TS20, RT-PCR) PMID:18499474; 3 more
- Ptpn12: (TS21, RT-PCR) PMID:19727691; (TS21, western) PMID:19727691; 2 more
- Rorc: (TS21, RNA in situ) PMID:15618518
- Arc: (TS19, RNA in situ) PMID:16602821; (TS28, RNA in situ) PMID:16602821; 1 more
- Kif11: (TS22, RNA in situ) PMID:14681479
- Cerk: (TS22, RNA in situ) PMID:14681479
- Ppp2cb: (TS19, RNA in situ) PMID:16602821; (TS23, RNA in situ) PMID:16602821; 1 more
- Gphn: (TS28, RNA in situ) PMID:16602821; (TS19, RNA in situ) PMID:16602821; 1 more
- Rab5b: (TS19, RNA in situ) PMID:16602821; (TS23, RNA in situ) PMID:16602821; 1 more
- Polr2j: (TS22, RNA in situ) PMID:14681479
- Etf1: (TS28, RNA in situ) PMID:16602821; (TS19, RNA in situ) PMID:16602821; 1 more
- Chd7: (TS22, knock-in reporter) PMID:17334657; (TS28, RNA in situ) PMID:16602821; 4 more
- Mir344c: (TS19, RNA in situ) PMID:27034842; (TS23, RNA in situ) PMID:27034842; 3 more
- Pclaf: (TS19, RNA in situ) PMID:16815099
- Idi1 (isopentenyl-diphosphate delta isomerase): (TS22, RNA in situ) PMID:14681479
- Dhx9: (TS27, RNA in situ) PMID:16033648
- Pde4a: (TS22, RNA in situ) PMID:14681479
- Cisd2: (TS19, RNA in situ) PMID:16602821; (TS28, RNA in situ) PMID:16602821; 1 more
- Ndufa1: (TS22, RNA in situ) PMID:14681479
- Ppp1r9b: (TS23, RNA in situ) PMID:16602821; (TS19, RNA in situ) PMID:16602821; 2 more
- Bhlhe23: (TS23, RT-PCR) PMID:21858141; (TS22, RNA in situ) PMID:14681479; 1 more
- Cd47: (TS28, RT-PCR)
- Myb: (TS23, RNA in situ) PMID:16602821; (TS28, RNA in situ) PMID:16602821; 3 more
- Coro1a: (TS28, knock-in reporter) PMID:24194600
- Cmtm5: (TS23, RNA in situ) PMID:16602821; (TS19, RNA in situ) PMID:16602821; 1 more
- Myt1: (TS20, RNA in situ) PMID:24214099; (TS20, RNA in situ) PMID:12351189; 3 more
- Cyp3a11: (TS22, RNA in situ) PMID:14681479
- Fnbp1l: (TS23, RNA in situ) PMID:21267068
- Helt: (TS17, immunohistochemistry) PMID:15071116; (TS20, RNA in situ) PMID:15071116; 10 more
- Txnrd2: (TS28, RT-PCR) PMID:14614146
- Faf1: (TS28, RT-PCR)
- Dusp8: (TS23, RNA in situ) PMID:16602821; (TS28, RNA in situ) PMID:16602821; 1 more
- Eps8l3: (TS22, RNA in situ) PMID:14681479
- Fcer1g: (TS23, RNA in situ) PMID:16602821; (TS28, RNA in situ) PMID:16602821
- Steap1: (TS19, RNA in situ) PMID:16602821; (TS23, RNA in situ) PMID:16602821; 1 more
- Lrp12: (TS19, RNA in situ) PMID:16602821; (TS28, RNA in situ) PMID:16602821; 1 more
- Pura: (TS22, RNA in situ) PMID:14681479; (TS28, immunohistochemistry) PMID:18413649
- Lsm4 (LSM4 homolog, U6 small nuclear RNA and mRNA degradation associated): (TS27, RNA in situ) PMID:16033648
- Nts: (TS23, RNA in situ) PMID:16602821; (TS19, RNA in situ) PMID:16602821; 2 more
- Ilk: (TS28, knock-in reporter) PMID:24194600; (TS28, RT-PCR)
- Eif4g3: (TS23, RNA in situ) PMID:21267068
- Ccdc163: (TS23, RNA in situ) PMID:16602821; (TS28, RNA in situ) PMID:16602821; 1 more
- Pou2f2: (TS17, RNA in situ) PMID:15618518; (TS21, RNA in situ) PMID:15618518
- Axin2: (TS20, RNA in situ) PMID:23648512
- Stx4a: (TS19, RNA in situ) PMID:16602821; (TS23, RNA in situ) PMID:16602821; 1 more
- Cflar: (TS23, RNA in situ) PMID:16602821; (TS28, RNA in situ) PMID:16602821; 1 more
- Hmgcs2: (TS22, RNA in situ) PMID:14681479
- Prrx2: (TS22, RNA in situ) PMID:14681479
- Trnau1ap: (TS27, RNA in situ) PMID:16033648
- Neurl1b: (TS28, RT-PCR) PMID:19723503
- Ppat: (TS22, RNA in situ) PMID:14681479
- 1700128F08Rik: (TS27, RNA in situ) PMID:16033648
- Ptp4a1: (TS20, RNA in situ) PMID:10194868; (TS21, RNA in situ) PMID:10194868; 3 more
- Cnih3: (TS22, RNA in situ) PMID:14681479
- Grhl1: (TS19, RNA in situ) PMID:16602821; (TS28, RNA in situ) PMID:16602821; 1 more
- Tmem181a: (TS28, knock-in reporter) PMID:24194600
- Mycn: (TS21, knock-in reporter) PMID:24397388; (TS28, RNA in situ) PMID:16602821; 4 more
- Ddah1: (TS22, RNA in situ) PMID:14681479
- Map2: (TS23, RNA in situ) PMID:16602821; (TS17, immunohistochemistry) PMID:12453462; 3 more
- Sema3d: (TS22, RNA in situ) PMID:18489001
- Hoxa1: (TS17, RNA in situ) PMID:15618518
- Tcf7: (TS21, RNA in situ) PMID:15618518; (TS27, RNA in situ) PMID:15618518
- Bcan: (TS22, RNA in situ) PMID:14681479
- Dlg1: (TS19, RNA in situ) PMID:16602821; (TS28, RNA in situ) PMID:16602821; 1 more
- Abcc9: (TS22, RNA in situ) PMID:14681479
- Gabpa: (TS22, RNA in situ) PMID:12466854; (TS22, RNA in situ) PMID:14681479; 4 more
- Mccc1 (methylcrotonoyl-Coenzyme A carboxylase 1 (alpha)): (TS22, RNA in situ) PMID:14681479
- Pfn4: (TS28, knock-in reporter) PMID:24194600
- Gsc2: (TS28, RNA in situ) PMID:16602821; (TS23, RNA in situ) PMID:16602821; 1 more
- Prkag2: (TS22, RNA in situ) PMID:14681479
- Idh3g: (TS22, RNA in situ) PMID:14681479; (TS22, RNA in situ) PMID:17626619
- Ppp2r2d: (TS19, RNA in situ) PMID:16602821; (TS23, RNA in situ) PMID:16602821; 1 more
- Btg2: (TS23, RNA in situ) PMID:21267068; (TS28, knock-in reporter) PMID:24194600; 1 more
- Pou3f4: (TS27, RNA in situ) PMID:15618518; (TS21, RNA in situ) PMID:15618518; 8 more
- Grm5: (TS19, RNA in situ) PMID:16602821; (TS28, RNA in situ) PMID:16602821; 1 more
- Nxn: (TS28, knock-in reporter) PMID:24194600
- Slit1 (slit guidance ligand 1): (TS21, RNA in situ) PMID:32561725; (TS19, RNA in situ) PMID:10433822; 2 more
- Polr2f: (TS22, RNA in situ) PMID:14681479
- Stox2 (storkhead box 2): (TS28, knock-in reporter) PMID:24194600
- Ing1: (TS21, RNA in situ) PMID:15618518
- Aldh7a1: (TS22, RNA in situ) PMID:14681479; (TS19, RNA in situ) PMID:16602821; 2 more
- Dleu7: (TS28, knock-in reporter) PMID:24194600
- Taf10: (TS17, RNA in situ) PMID:20059953; (TS19, RNA in situ) PMID:20059953
- Farsa: (TS22, RNA in situ) PMID:14681479
- Podxl: (TS24, RNA in situ) PMID:15661640; (TS22, RNA in situ) PMID:14681479; 3 more
- Hsf2: (TS23, RNA in situ) PMID:9122205; (TS20, RNA in situ) PMID:9122205
- Pelp1 (proline, glutamic acid and leucine rich protein 1): (TS25, RT-PCR) PMID:15846512; (TS28, RT-PCR) PMID:15846512; 2 more
- Zfp219: (TS17, RNA in situ) PMID:20059953; (TS19, RNA in situ) PMID:20059953
- Bub1b: (TS22, RNA in situ) PMID:14681479
- Slitrk2: (TS28, RNA in situ) PMID:16602821; (TS23, RNA in situ) PMID:16602821; 1 more
- Cdc42ep1: (TS23, RNA in situ) PMID:16602821; (TS19, RNA in situ) PMID:16602821; 1 more
- Pak3: (TS28, northern) PMID:10352232
- Boc: (TS24, RNA in situ) PMID:11891987; (TS22, immunohistochemistry) PMID:34767969; 9 more
- Prox1: (TS23, RNA in situ) PMID:16602821; (TS21, RNA in situ) PMID:15618518; 4 more
- Mndal: (TS23, RNA in situ) PMID:16602821; (TS19, RNA in situ) PMID:16602821; 1 more
- Fgf8: (TS19, RNA in situ) PMID:7873403; (TS19, RNA in situ) PMID:8582274; 16 more
- Lsamp (limbic system-associated membrane protein): (TS21, RNA in situ) PMID:24633737; (TS22, RNA in situ) PMID:14681479
- Bmpr2: (TS19, RNA in situ) PMID:16602821; (TS23, RNA in situ) PMID:16602821; 2 more
- Cdk1 (cyclin dependent kinase 1): (TS22, RNA in situ) PMID:14681479
- Gsta13: (TS22, RNA in situ) PMID:14681479
- Ppa1: (TS22, RNA in situ) PMID:14681479
- Gas6: (TS28, knock-in reporter) PMID:24194600
- Fzd5: (TS17, RNA in situ) PMID:35831952; (TS19, RNA in situ) PMID:35831952; 2 more
- Gart: (TS22, RNA in situ) PMID:12466854; (TS22, RNA in situ) PMID:14681479
- Ifnar2: (TS22, RNA in situ) PMID:12466854
- Zfhx3: (TS28, RNA in situ) PMID:16602821; (TS23, RNA in situ) PMID:16602821; 4 more
- Mthfs: (TS22, RNA in situ) PMID:14681479
- Comt: (TS28, RT-PCR) PMID:14614146; (TS28, RNA in situ) PMID:16602821; 3 more
- Foxb2: (TS22, RNA in situ) PMID:14681479
- Parvb: (TS22, RNA in situ) PMID:14681479
- Ephb6: (TS22, RNA in situ) PMID:14681479; (TS28, RNA in situ) PMID:16602821; 2 more
- 4933427D14Rik (RIKEN cDNA 4933427D14 gene): (TS28, knock-in reporter) PMID:24194600
- Flot1: (TS22, RNA in situ) PMID:14681479
- Zfp521: (TS28, RNA in situ) PMID:16602821; (TS21, RNA in situ) PMID:15618518; 3 more
- Htr2b: (TS28, RNA in situ) PMID:16602821; (TS19, RNA in situ) PMID:16602821; 1 more
- Sf1: (TS23, RNA in situ) PMID:16602821; (TS27, RNA in situ) PMID:16033648; 4 more
- Vhl: (TS24, RNA in situ) PMID:8521303
- Ppp1r26: (TS28, knock-in reporter) PMID:24194600
- Pgf (placental growth factor): (TS26, RT-PCR) PMID:26646502; (TS20, RT-PCR) PMID:26646502; 2 more
- Fxr1: (TS27, RNA in situ) PMID:16033648
- Ppp2r5c: (TS23, RNA in situ) PMID:16602821; (TS28, RNA in situ) PMID:16602821; 1 more
- Coxfa4l2: (TS22, RNA in situ) PMID:14681479
- Tbx1 (T-box 1): (TS28, RT-PCR) PMID:14614146
- Ppp2r1a: (TS17, RNA in situ) PMID:20059953; (TS19, RNA in situ) PMID:20059953; 1 more
- Atp6v1d: (TS22, RNA in situ) PMID:14681479
- Clgn: (TS28, RT-PCR)
- Vim: (TS22, RNA in situ) PMID:14681479
- Adgra1: (TS28, knock-in reporter) PMID:24194600
- Isl2: (TS21, RNA in situ) PMID:15618518
- Mcm7: (TS19, RNA in situ) PMID:20059953; (TS17, RNA in situ) PMID:20059953; 2 more
- Klk8: (TS28, RNA in situ) PMID:16602821; (TS19, RNA in situ) PMID:16602821; 1 more
- Nkd1: (TS23, RNA in situ) PMID:16602821; (TS19, RNA in situ) PMID:16602821; 1 more
- Galnt5: (TS23, RNA in situ) PMID:16602821; (TS19, RNA in situ) PMID:16602821; 1 more
- Gap43: (TS20, RNA in situ) PMID:12106019; (TS22, RNA in situ) PMID:12106019; 12 more
- Hnrnph3: (TS23, RNA in situ) PMID:16602821; (TS19, RNA in situ) PMID:16602821; 1 more
- Lars1: (TS22, RNA in situ) PMID:14681479
- Mertk: (TS23, RNA in situ) PMID:16602821; (TS19, RNA in situ) PMID:16602821; 1 more
- S100a6: (TS28, knock-in reporter) PMID:24194600
- Alms1: (TS19, RNA in situ) PMID:16602821; (TS28, RNA in situ) PMID:16602821; 1 more
- Kifc5b: (TS22, RNA in situ) PMID:14681479
- Cdca5: (TS22, RNA in situ) PMID:14681479; (TS28, knock-in reporter) PMID:24194600
- Eef1a1: (TS19, RNA in situ) PMID:16602821; (TS28, RNA in situ) PMID:16602821; 2 more
- Dctd: (TS22, RNA in situ) PMID:14681479
- Adcy5: (TS22, RNA in situ) PMID:14681479
- Cftr: (TS28, RT-PCR)
- Nkx2-4: (TS22, RNA in situ) PMID:14681479

Structure: midbrain
Identifier: EMAPA:16974
Parent terms: part of brain
Child terms with annotated genes: midbrain floor plate (119); midbrain lateral wall (1414); mesencephalic vesicle (17); midbrain roof plate (1799); midbrain meninges (140); cerebral aqueduct (24); midbrain tegmentum (1555); periaqueductal grey (44); midbrain reticular formation (2); midbrain vascular element (9); substantia nigra (122); ventral tegmental area (54); cerebral peduncle (8); mesomere (46)
